Organism: Mus musculus
Source: Gene Ontology annotations
Aspect: biological process
Evidence codes: IEA electronic annotation; ISO sequence orthology

Genes annotated directly (1):
- Il17f (interleukin 17F): involved in, IEA; ISO

GO term: positive regulation of lymphotoxin A production
Any process that activates or increases the frequency, rate, or extent of lymphotoxin A production.
Identifier: GO:0032761
Synonyms: positive regulation of LTA production; positive regulation of lymphotoxin-alpha production; positive regulation of TNF-beta production; positive regulation of tumor necrosis factor-beta production; up regulation of lymphotoxin A production; up-regulation of lymphotoxin A production
Parent terms: is a regulation of lymphotoxin A production; is a positive regulation of protein metabolic process; is a positive regulation of tumor necrosis factor superfamily cytokine production
Regulates: positively regulates lymphotoxin A production
